GO term: protein kinase binding
Species: Xenopus laevis
Database: Gene Ontology annotations
Description: Binding to a protein kinase, any enzyme that catalyzes the transfer of a phosphate group, usually from ATP, to a protein substrate.
Identifier: GO:0019901
Parent terms: is a kinase binding
Child terms with annotated genes: mitogen-activated protein kinase kinase kinase binding (1); protein kinase B binding (2); mitogen-activated protein kinase binding (1); protein tyrosine kinase binding (11)
Aspect: molecular function
Evidence codes: IEA electronic annotation; IPI physical interaction; ISS sequence or structural similarity

Genes annotated directly (12):
- arpp19.L (cAMP regulated phosphoprotein 19kDa L homeolog): enables, IPI with mastl.L PMID:21164013; IPI with mastl.L PMID:21164014
- birc5l.S (baculoviral IAP repeat-containing 5 like S homeolog): enables, IPI with aurkb.L PMID:12221116
- ensa.S (endosulfine alpha S homeolog): enables, IPI with mastl.L PMID:21164013; IPI with mastl.L PMID:21164014
- incenp.L (inner centromere protein L homeolog): enables, IPI with aurkb.L PMID:10996078; IPI with aurkb.L PMID:12221116
- kif11.S (kinesin family member 11 S homeolog): enables, IPI with aurka.L PMID:10329703
- mef2a.L (myocyte enhancer factor 2A L homeolog): enables, IPI with nlk.2.S PMID:17785444
- mtus1.L (microtubule associated scaffold protein 1 L homeolog): enables, IPI with aurkb.L PMID:12919681
- plk1.S (polo like kinase 1 S homeolog): enables, IPI with stk10.S PMID:9831560
- rnf138.S (ring finger protein 138 S homeolog): enables, IPI with nlk.2.S PMID:16714285
- spdyc.L (speedy/RINGO cell cycle regulator family member C L homeolog): enables, IPI with cdk2.S PMID:10202150; IEA
- spdyc.S (speedy/RINGO cell cycle regulator family member C S homeolog): enables, IPI with cdk1.L PMID:10465793; IPI with cdk1.S PMID:10465793; IEA
- stat3.L (signal transducer and activator of transcription 3 gene 1 L homeolog): enables, IPI with nlk.2.S PMID:15004007; ISS

Genes annotated directly: enables, IEA (29):
ppp1r12b.L, ccnd2.S, fbxo7.S, ccny.L, trap1.L, cdc37.S, dnaja3.L, cnppd1.L, ppp1r12a.S, dok7.L, cdc42.S, ccnyl1.S, ccnyl1.L, ccny.S, rb1cc1.S, spdya.L, map3k7.L, ppp1r12a.L, rb1cc1.L, ppp1r12c.S, nr3c1.S, trap1.S, nr3c1.L, fbxo7.L, cdc42.L,
dnaja3.S, map3k7.S, ppp1r12c.L, dok7.S

Genes annotated directly: enables, ISS (4):
- foxo3.L (forkhead box O3 L homeolog)
- stat3.2.L (signal transducer and activator of transcription 3, gene 2 L homeolog)
- incenp.S (inner centromere protein S homeolog)
- nek9.L (NIMA-related kinase 9 L homeolog)

Further genes annotated to more specific terms (15):
ube2d4.L, alkal2.L, ankrd2.S, tpr.S, dusp22.S, artn.S, dusp22.L, gdnf.L, alkal2.S, dusp22a.L, artn.L, alkal1.L, ankrd2.L, gdnf.S, mst1.S
